Transcription factor: APBB1 (amyloid beta precursor protein binding family B member 1)
Species: Homo sapiens
Database: TFLink, small-scale evidence

Targets (1):
- GMPS (guanosine monophosphate synthase): inferred by curator [TRRUST]; PMID 29087512, 21453247
